Gene set: Vascular occlusion
Species: Homo sapiens
Database: Enrichr library DisGeNET
Set type: genes associated with a disease
Resource: https://www.disgenet.org

Genes (13):
- BMPR2 (bone morphogenetic protein receptor type 2)
- CRP (C-reactive protein)
- FN1 (fibronectin 1)
- FZD9 (frizzled class receptor 9)
- NOS1AP (nitric oxide synthase 1 adaptor protein)
- PGF (placental growth factor)
- PIK3CG (phosphatidylinositol-4,5-bisphosphate 3-kinase catalytic subunit gamma)
- PRH2 (proline rich protein HaeIII subfamily 2)
- SERPINE1 (serpin family E member 1)
- SLC24A3 (solute carrier family 24 member 3)
- THBS1 (thrombospondin 1)
- TYMS (thymidylate synthetase)
- VEGFA (vascular endothelial growth factor A)
